GO term: mitochondrial inner membrane
Species: Canis lupus familiaris
Database: Gene Ontology annotations
Description: The inner, i.e. lumen-facing, lipid bilayer of the mitochondrial envelope. It is highly folded to form cristae.
Identifier: GO:0005743
Synonyms: inner mitochondrial membrane; inner mitochondrion membrane; mitochondrion inner membrane
Parent terms: is a organelle inner membrane; is a mitochondrial membrane
Child terms with annotated genes: mitochondrial crista (1); extrinsic component of mitochondrial inner membrane (7); mitochondrial crista junction (2); inner mitochondrial membrane protein complex (52); matrix side of mitochondrial inner membrane (3)
Aspect: cellular component
Evidence codes: IBA biological aspect of ancestor; IEA electronic annotation; ISS sequence or structural similarity

Genes annotated directly (12):
- COQ5 (coenzyme Q5, methyltransferase): colocalizes with, IEA | located in, IEA
- COX6A2 (cytochrome c oxidase subunit 6A2): is active in, IEA | located in, IEA; ISS
- MIMS1 (mitochondrial inner membrane scaffold 1): is active in, IBA; IEA
- MIMS2 (mitochondrial inner membrane scaffold 2): is active in, IBA; IEA
- SIRT3 (sirtuin 3): part of, IEA
- SIRT4 (sirtuin 4): part of, IEA
- SIRT5 (sirtuin 5): part of, IEA
- SLC25A19 (solute carrier family 25 member 19): is active in, IBA; IEA
- SLC6A6 (solute carrier family 6 member 6): is active in, IEA; ISS | located in, IEA
- UCP1 (uncoupling protein 1): located in, IEA; ISS | is active in, IBA
- UCP2 (uncoupling protein 2): is active in, IBA | located in, IEA; ISS
- UCP3 (uncoupling protein 3): is active in, IBA | located in, IEA; ISS

Genes annotated directly: located in, IEA; ISS (4):
- COX7A1 (cytochrome c oxidase subunit 7A1)
- COX5A (cytochrome c oxidase subunit Va)
- CLU (clusterin)
- NDUFV2 (NADH:ubiquinone oxidoreductase core subunit V2)

Genes annotated directly: located in, IEA (298):
A0A8I3MB71 A0A8I3MH63 A0A8I3MKF7 A0A8I3MKK5 A0A8I3MKT0 A0A8I3MLJ4 A0A8I3MM52 A0A8I3MN14 A0A8I3MN19 A0A8I3MSY7 A0A8I3MTJ4 A0A8I3MUX8 A0A8I3MVR8 A0A8I3N0R2 A0A8I3N3U1 A0A8I3N418 A0A8I3N6B7 A0A8I3NCN2 A0A8I3NDE5 A0A8I3NES4 A0A8I3NJN4 A0A8I3NKZ9 A0A8I3NLQ5 A0A8I3NMT8 A0A8I3NNC7
A0A8I3NPM4 A0A8I3NQ83 A0A8I3NQG0 A0A8I3NRQ5 A0A8I3NSN2 A0A8I3NU45 A0A8I3NVB2 A0A8I3NVJ4 A0A8I3NWB8 A0A8I3NYX1 A0A8I3P0U7 A0A8I3P4I3 A0A8I3P4W9 A0A8I3P6P5 A0A8I3P890 A0A8I3P9C2 A0A8I3PDM7 A0A8I3PE35 A0A8I3PF81 A0A8I3PI57 A0A8I3PM93 A0A8I3PR71 A0A8I3PRV7 A0A8I3PUD1 A0A8I3PWA2
A0A8I3PWE7 A0A8I3PXB4 A0A8I3PXG0 A0A8I3PXU1 A0A8I3PY96 A0A8I3PZL8 A0A8I3Q2Z9 A0A8I3Q3I7 A0A8I3QF72 A0A8I3RTM4 A0A8I3RUB0 A0A8I3RW08 A0A8I3RX57 A0A8I3S0L7 A0A8I3S1H7 A0A8I3S1K0 A0A8I3S710 ABCA8 ABCB1 ABCB11 ABCB4 ABCB5 ABCB8 ACAD9 ACADVL
ADCK1 AGK AIFM1 ALAS1 ALAS2 AMBP APOOL AQP8 ATAD3A ATP5F1D ATP5F1E ATP5ME ATP5PF ATP5PO ATP6 ATPAF2 C3orf33 CABS1 CCDC51 CHCHD3 CIBAR1 CKMT2 COA1 COA8 COQ10A
COQ10B COQ3 COQ4 COQ6 COX20 COX4I1 COX6B2 COX7B2 COXFA4L2 COXFA4L3 CPT2 CRAT CYP24A1 CYP27A1 CYP27B1 CYP2U1 DELE1 DMAC2L DNAJC15 DNAJC19 DNAJC30 DUSP18 DUSP21 FECH FLVCR1
FOXRED1 FPGS GATM GCDH GPD2 GUF1 HADHA HADHB HCCS IMMP1L IMMT KCNK16 KCNK9 LETM1 LETM2 LETMD1 LGALS3 LOC100682956 LOC100683076 LOC100683222 LOC100684842 LOC100684983 LOC100688724 LOC102151754 LOC102151856
LOC102152446 LOC102152929 LOC102153059 LOC102155410 LOC106558390 LOC106559491 LOC119863903 LOC119865655 LOC119867101 LOC119868178 LOC119870656 LOC119872525 LOC477508 LOC478277 LOC481043 LOC490131 LOC608048 LRRK2 MAIP1 MCU MCUB MICOS10 MICOS13 MICU2 MICU3
MPC1 MPC2 MPV17 MRPL1 MRPL10 MRPL11 MRPL12 MRPL14 MRPL16 MRPL18 MRPL2 MRPL27 MRPL3 MRPL30 MRPL38 MRPL4 MRPL43 MRPL46 MRPL48 MRPL58 MRPS11 MRPS17L MRPS18A MRPS18C MRPS2
MRPS25 MRPS27 MRPS5 MRPS7 MRPS9 MTARC1 MTG1 MTG2 NDUFA1 NDUFA11 NDUFA2 NDUFA3 NDUFA5 NDUFAF6 NDUFB1 NDUFB10 NDUFB11 NDUFB6 NDUFB7 NDUFC1 NDUFC2 NDUFS3 NDUFS4 NDUFS8 NEU4
NME6 NNT OPA1 PGS1 PHB1 PHB2 PINK1 PISD PLXNA1 PMPCA PTCD3 RCC1L RSAD2 SCO1 SCO2 SDHA SDHB SDHC SDHD SFXN5 SHMT2 SLC25A15 SLC25A16 SLC25A21 SLC25A22
SLC25A23 SLC25A24 SLC25A28 SLC25A29 SLC25A32 SLC25A33 SLC25A34 SLC25A35 SLC25A36 SLC25A37 SLC25A38 SLC25A39 SLC25A40 SLC25A41 SLC25A43 SLC25A45 SLC25A47 SLC25A48 SLC25A53 SLC27A1 SLC30A2 SLC8B1 SMDT1 SPHK2 STOML2
SURF1 TAFAZZIN TAMM41 THEM4 TIMM10 TIMM10B TIMM17A TIMM21 TIMM22 TIMM23 TIMM29 TIMM44 TIMM8A TIMM8B TIMM9 TMEM160 TMEM186 TOMM40 TTC19 TWNK UQCC6 UQCRC2 UQCRFS1

Genes annotated directly: is active in, IBA | located in, IEA (96):
- E2RHH8
- A0A8I3RYY3
- NDUFS6 (NADH:ubiquinone oxidoreductase subunit S6)
- DHODH (dihydroorotate dehydrogenase (quinone))
- COX18 (cytochrome c oxidase assembly factor COX18)
- SFXN4 (sideroflexin 4)
- A0A8I3Q7X5
- DMAC1 (distal membrane arm assembly component 1)
- SFXN1 (sideroflexin 1)
- SLC25A27 (solute carrier family 25 member 27)
- EXOG (exo/endonuclease G)
- LOC102151342 (ATP synthase subunit d, mitochondrial-like)
- A0A8I3P208
- COX16 (cytochrome c oxidase assembly factor COX16)
- F1PKU9
- EFHD1 (EF-hand domain family member D1)
- A0A8I3PYV1
- LOC119876114 (cytochrome c oxidase subunit 6C)
- MTLN (mitoregulin)
- TMEM11 (transmembrane protein 11)
- ABCB7 (ATP binding cassette subfamily B member 7)
- CYP11B1 (cytochrome P450 family 11 subfamily B member 1)
- A0A8I3QA49
- YME1L1 (YME1 like 1 ATPase)
- UQCC4 (ubiquinol-cytochrome c reductase complex assembly factor 4)
- SLC25A3 (solute carrier family 25 member 3)
- SFXN3 (sideroflexin 3)
- COX11 (cytochrome c oxidase copper chaperone COX11)
- SLC25A6 (solute carrier family 25 member 6)
- A0A8I3NTN5
- A0A8I3Q3T4
- SLC25A18 (solute carrier family 25 member 18)
- A0A8I3Q3V2
- A0A8I3N318
- CYP11A1 (cytochrome P450 family 11 subfamily A member 1)
- A0A8I3RTP7
- A0A8I3RXW2
- OCIAD2 (OCIA domain containing 2)
- COQ9 (coenzyme Q9)
- A0A8I3PFP3
- A0A8I3NF18
- ABCB10 (ATP binding cassette subfamily B member 10)
- A0A8I3RZX0
- LOC119872230 (ATP synthase F(0) complex subunit B1, mitochondrial)
- LOC482600 (ATP synthase subunit d, mitochondrial-like)
- BCS1L (BCS1 homolog, ubiquinol-cytochrome c reductase complex chaperone)
- A0A8I3MUS1
- GHITM (growth hormone inducible transmembrane protein)
- SMIM20 (small integral membrane protein 20)
- A0A8I3NZZ6
- A0A8I3PSZ0
- NOA1 (nitric oxide associated 1)
- SLC25A4 (solute carrier family 25 member 4)
- PPOX (protoporphyrinogen oxidase)
- A0A8I3P7K9
- SLC25A13 (solute carrier family 25 member 13)
- A0A8I3NC10
- A0A8I3RZC5
- A0A8I3NMI0
- A0A8I3PDY2
- PDE2A (phosphodiesterase 2A)
- LOC611528 (protein PET100 homolog, mitochondrial)
- COX5B (cytochrome c oxidase subunit 5B)
- UQCC3 (ubiquinol-cytochrome c reductase complex assembly factor 3)
- COQ2 (coenzyme Q2, polyprenyltransferase)
- CCDC56 (coiled-coil domain containing 56)
- SLC25A14 (solute carrier family 25 member 14)
- RDH13 (retinol dehydrogenase 13)
- MCUR1 (mitochondrial calcium uniporter regulator 1)
- PARL (presenilin associated rhomboid like)
- NDUFAF3 (NADH:ubiquinone oxidoreductase complex assembly factor 3)
- A0A8I3PC93
- A0A8I3Q5C3
- SLC25A30 (solute carrier family 25 member 30)
- CHDH (choline dehydrogenase)
- SFXN2 (sideroflexin 2)
- SLC25A26 (solute carrier family 25 member 26)
- OMA1 (OMA1 zinc metallopeptidase)
- COQ7 (coenzyme Q7, hydroxylase)
- A0A8I3RUV0
- A0A8I3N496
- A0A8I3NUP2
- SLC25A31 (solute carrier family 25 member 31)
- TRAP1 (TNF receptor associated protein 1)
- ETFDH (electron transfer flavoprotein dehydrogenase)
- BDH1 (3-hydroxybutyrate dehydrogenase 1)
- MRS2 (magnesium transporter MRS2)
- ENDOG (endonuclease G)
- NDUFA7 (NADH:ubiquinone oxidoreductase subunit A7)
- COX15 (cytochrome c oxidase assembly homolog COX15)
- LOC119866674 (cytochrome c oxidase subunit 6C)
- SLC25A5 (solute carrier family 25 member 5)
- COX4I2 (cytochrome c oxidase subunit 4I2)
- CYP27C1 (cytochrome P450 family 27 subfamily C member 1)
- A0A8I3Q3L5
- A0A8I3N5P6

Genes annotated directly: is active in, IBA; IEA | located in, IEA (8):
NDUFS5, SLC25A12, OXA1L, SLC25A10, NDUFS2, SLC25A11, UQCR11, NDUFS1

Genes annotated directly: is active in, IEA | located in, IEA (26):
TIMM50, NDUFA10, NDUFB9, UQCRC1, NDUFS7, NDUFA13, A0A8I3Q4K5, NDUFB4, MICU1, PTPMT1, SLC25A51, SPG7, NDUFA6, NDUFB2, UQCRH, NDUFV1, NDUFB8, TMEM126A, NDUFB5, NDUFA9, NDUFB3, NDUFA8, UQCRQ, COX7A2L, AFG3L2,
NDUFA12

Genes annotated directly: is active in, IBA (5):
- A0A8I3RTA5
- HSPD1 (heat shock protein family D (Hsp60) member 1)
- LOC102156642 (cytochrome c oxidase subunit 6B1-like)
- LOC119866325 (cytochrome c oxidase subunit 6B1-like)
- LOC612644 (cytochrome c oxidase subunit 6B1)

Genes annotated directly: is active in, IEA (6):
L2HGDH, ROMO1, SLC22A14, SLC25A42, SLC25A44, TMEM223

Genes annotated directly: located in, ISS; IEA (21):
MT-CO1 COX7A2 COX8B MYOC ND6 ND4 CYTB ND2 CYP2E1 COX8A ND4L RPS3 ND3 ND1 ATP5F1B COX2 RAB5IF MT-CO3 COX6A1 CYP1A1 ND5

Further genes annotated to more specific terms (11):
COQ8A, ECSIT, PDSS1, A0A8I3SCM9, NDUFAF1, GRPEL1, A0A8I3P345, NDUFAF5, IMMP2L, DNAJC11, ATPSCKMT
